PMC8393872-cancers-13-03970.nxml--Pull-Down 1
Homo sapiens, Enrichr library Rummagene signatures

Study: PMC8393872
Set type: gene sets mined from supplementary tables of open-access papers
Resource: https://rummagene.com/

Labelled down (27):
TIMP1, LRRK2, PPARG, MAPK3, TNF, TUBA1B, PTPN23, F2, ACTA2, HNF4A, APOB, VTN, FN1, IL6, A2M, CDK16, RHOV, ACTBL2, MAPK12, PXN, CPS1, PNPLA6, TEK, SERPINE1, FTH1,
ITGAM, SMARCA2
